embryonic digestive tract morphogenesis
Caenorhabditis elegans, Gene Ontology annotations

The process in which the anatomical structures of the digestive tract are generated and organized during embryonic development. The digestive tract is the anatomical structure through which food passes and is processed.

Identifier: GO:0048557
Parent terms: is a embryonic organ morphogenesis; part of digestive tract morphogenesis; part of embryonic digestive tract development
Child terms with annotated genes: embryonic ectodermal digestive tract morphogenesis (6)
Aspect: biological process
Evidence codes: IGI genetic interaction; IMP mutant phenotype

Genes annotated directly (21):
- mig-14 (Protein wntless homolog): involved in, IGI with mes-1 PMID:12110172; IGI with src-1 PMID:12110172
- let-418 (Protein let-418): involved in, IGI with pha-1 PMID:15196946
- hda-1 (Histone deacetylase 1): involved in, IGI with pha-1 PMID:15196946
- let-413 (PDZ domain-containing protein;Protein Scribble homolog let-413): involved in, IMP PMID:15063180
- dsh-2 (DiSHevelled related): involved in, IGI with mes-1, mig-5 PMID:12110172; IGI with src-1, mig-5 PMID:12110172
- sup-37 (C2H2-type domain-containing protein): involved in, IGI with lin-35, pha-1 PMID:15196946; IGI with lin-35, ubc-18 PMID:15196946; IGI with pha-1, ubc-18 PMID:15196946
- mom-4 (Mitogen-activated protein kinase kinase kinase mom-4): involved in, IGI with src-1 PMID:12110172
- lin-53 (putative histone-binding protein lin-53): involved in, IGI with pha-1 PMID:15196946
- lin-37 (uncharacterized protein): involved in, IGI with pha-1 PMID:15196946
- mom-5 (Protein mom-5): involved in, IGI with mes-1 PMID:12110172; IGI with src-1 PMID:12110172
- mig-5 (Segment polarity protein dishevelled homolog mig-5): involved in, IGI with mom-5, dsh-2 PMID:12110172; IGI with mes-1, dsh-2 PMID:12110172; IGI with src-1, dsh-2 PMID:12110172; IGI with mom-2, dsh-2 PMID:12110172
- src-1 (Tyrosine protein-kinase src-1): involved in, IGI with mom-5, mom-2, dsh-2, mig-5 PMID:12110172; IMP PMID:12110172
- umps-1 (Orotidine 5'-phosphate decarboxylase): involved in, IMP PMID:24262006
- apr-1 (Adenomatous polyposis coli protein;Adenomatous polyposis coli protein-related protein 1): involved in, IGI with src-1 PMID:12110172
- ubc-18 (Ubiquitin-conjugating enzyme E2 ubc-18): involved in, IGI with efl-1, lin-35 PMID:15196946; IGI with lin-35 PMID:15196946; IGI with lin-35, pha-1 PMID:15196946; IGI with lin-35, sup-36 PMID:15196946; 4 more
- mes-1 (Protein mes-1): involved in, IGI with mom-5, mom-2, dsh-2, mig-5 PMID:12110172
- lin-35 (Retinoblastoma-like protein homolog lin-35): involved in, IGI with efl-1, ubc-18 PMID:15196946; IGI with pha-1 PMID:15196946; IGI with pha-1, sup-36 PMID:15196946; IGI with pha-1, sup-37 PMID:15196946; 4 more
- mom-2 (Protein mom-2): involved in, IGI with mes-1 PMID:12110172; IGI with src-1 PMID:12110172
- mom-1 (Protein-serine O-palmitoleoyltransferase porcupine): involved in, IGI with mes-1 PMID:12110172; IGI with src-1 PMID:12110172
- lin-36 (Protein lin-36): involved in, IGI with pha-1 PMID:15196946
- efl-1 (E2F/DP family winged-helix DNA-binding domain-containing protein): involved in, IGI with lin-35, ubc-18 PMID:15196946; IGI with pha-1 PMID:15196946

Further genes annotated to more specific terms (6):
gex-3, let-653, toca-1, toca-2, wsp-1, wve-1
